Transcription factor: AGF1 (AT4G35390)
Species: Arabidopsis thaliana
Database: AGRIS AtRegNet

Confirmed direct targets, repressed (1):
GA3OX1
